# lysine-tRNA ligase activity

Organism: Sus scrofa
Source: Gene Ontology annotations
Aspect: molecular function
Evidence codes: IEA electronic annotation

Catalysis of the reaction: ATP + L-lysine + tRNA(Lys) = AMP + diphosphate + L-lysyl-tRNA(Lys).

Genes annotated directly (1):
- KARS1 (lysyl-tRNA synthetase 1): enables, IEA

Identifier: GO:0004824
Synonyms: lysyl-tRNA synthetase activity
Parent terms: is a aminoacyl-tRNA ligase activity
